# PD144639

Organism: Homo sapiens
Source: Probes & Drugs

Targets (5):
- BRD4 (bromodomain containing 4): biochemical pActivity 7.44; cellular pActivity 6.54
- BRD3 (bromodomain containing 3): biochemical pActivity 6.96
- BRDT (bromodomain testis associated): biochemical pActivity 6.85
- CREBBP (CREB binding lysine acetyltransferase): biochemical pActivity 6.0
- BRD2 (bromodomain containing 2): biochemical pActivity 7.57
